Gene set: GASTRIC CANCER
Species: Homo sapiens
Database: Enrichr library ClinVar 2025
Set type: genes associated with a disease
Resource: https://www.ncbi.nlm.nih.gov/clinvar/

Genes (31):
- ARTN (artemin)
- ATM (ATM serine/threonine kinase)
- BARD1 (BRCA1 associated RING domain 1)
- BRCA1 (BRCA1 DNA repair associated)
- BRCA2 (BRCA2 DNA repair associated)
- BRIP1 (BRCA1 interacting DNA helicase 1)
- CASP10 (caspase 10)
- CDKN2A (cyclin dependent kinase inhibitor 2A)
- CHEK2 (checkpoint kinase 2)
- EPCAM (epithelial cell adhesion molecule)
- ERBB2 (erb-b2 receptor tyrosine kinase 2)
- FANCI (FA complementation group I)
- FGFR2 (fibroblast growth factor receptor 2)
- FZR1 (fizzy and cell division cycle 20 related 1)
- HOXB13 (homeobox B13)
- IL1RN (interleukin 1 receptor antagonist)
- MLH1 (mutL homolog 1)
- MSH2 (mutS homolog 2)
- MSH6 (mutS homolog 6)
- MUTYH (mutY DNA glycosylase)
- NF1 (neurofibromin 1)
- NRAS (NRAS proto-oncogene, GTPase)
- PALB2 (partner and localizer of BRCA2)
- PIK3CA (phosphatidylinositol-4,5-bisphosphate 3-kinase catalytic subunit alpha)
- PMS2 (PMS1 homolog 2, mismatch repair system component)
- PROC (protein C, inactivator of coagulation factors Va and VIIIa)
- PTEN (phosphatase and tensin homolog)
- RAD51C (RAD51 paralog C)
- RAD51D (RAD51 paralog D)
- STK11 (serine/threonine kinase 11)
- TP53 (tumor protein p53)
